# GOBP_FC_GAMMA_RECEPTOR_SIGNALING_PATHWAY_INVOLVED_IN_PHAGOCYTOSIS

Organism: Homo sapiens
Source: MSigDB 2026.2.Hs, GO biological process

Fc-gamma receptor signaling pathway involved in phagocytosis

Members (25):
ABL1 APPL1 APPL2 FCER2 FGR FYN HCK IFNG LIMK1 LYN MYO1G NOS2 PAK1 PLA2G6 PLD2 PLPP4 PRKCD PRKCE PTK2 SRC SYK VAV1 VAV2 VAV3 YES1

Exact source: GO:0038096
